GO term: negative regulation of gene expression via chromosomal CpG island methylation
Species: Arabidopsis thaliana
Database: Gene Ontology annotations
Description: An epigenetic gene regulation mechanism that negatively regulates gene expression by methylation of cytosine residues in chromosomal CpG islands. CpG islands are genomic regions that contain a high frequency of the CG dinucleotide associated with the transcription start site of genes.
Identifier: GO:0044027
Synonyms: DNA hypermethylation of CpG island; epigenetic regulation of gene expression via CpG island hypermethylation; hypermethylation of CpG island; negative regulation of gene expression via chromosomal CpG dinucleotide methylation; negative regulation of gene expression via chromosomal DNA cytosine methylation; negative regulation of gene expression via CpG island hypermethylation
Parent terms: is a negative regulation of gene expression, epigenetic
Aspect: biological process
Evidence codes: IBA biological aspect of ancestor; IDA direct assay; IEA electronic annotation; IMP mutant phenotype

Genes annotated directly (12):
- DCL2 (dicer-like 2): acts upstream of or within, IMP PMID:16699516
- DCL3 (dicer-like 3): acts upstream of or within, IMP PMID:16699516
- DCL4 (dicer-like 4): acts upstream of or within, IMP PMID:16699516
- DML3 (demeter-like protein 3): acts upstream of or within, IMP PMID:18493721
- JMJ14 (JUMONJI 14): acts upstream of or within, IMP PMID:21052090
- MET1 (methyltransferase 1): acts upstream of or within, IMP PMID:16648367 | involved in, IBA
- SUVH4 (histone-lysine N-methyltransferase, H3 lysine-9 specific SUVH4-like protein): acts upstream of or within, IDA PMID:11898023
- VIM1 (Zinc finger (C3HC4-type RING finger) family protein): involved in, IMP PMID:18704160; IBA; IEA
- VIM2 (Zinc finger (C3HC4-type RING finger) family protein): involved in, IMP PMID:18704160; IBA; IEA
- VIM3 (Zinc finger (C3HC4-type RING finger) family protein): involved in, IMP PMID:18704160; IBA; IEA
- VIM4 (Zinc finger (C3HC4-type RING finger) family protein): involved in, IBA; IEA
- VIM5 (zinc finger (C3HC4-type RING finger) family protein): involved in, IBA; IEA

Genes annotated directly: involved in, IBA (7):
CMT2 ORTHL CMT1 DMT2 MEE57 AT4G08990 CMT3
